microRNA set: ribonucleoprotein complex
Species: Homo sapiens
Database: miEAA, miRPathDB GO Cellular component mature

microRNAs (50):
hsa-let-7a-5p, hsa-let-7b-5p, hsa-let-7e-5p, hsa-miR-100-5p, hsa-miR-107, hsa-miR-1180-3p, hsa-miR-1226-3p, hsa-miR-1229-3p, hsa-miR-1260b, hsa-miR-1296-5p, hsa-miR-149-5p, hsa-miR-15b-5p, hsa-miR-16-5p, hsa-miR-17-3p, hsa-miR-182-5p, hsa-miR-186-5p, hsa-miR-18a-3p, hsa-miR-193b-3p, hsa-miR-218-5p, hsa-miR-221-3p, hsa-miR-222-3p, hsa-miR-23a-3p, hsa-miR-23b-3p, hsa-miR-296-3p, hsa-miR-30a-5p,
hsa-miR-30c-5p, hsa-miR-324-3p, hsa-miR-324-5p, hsa-miR-328-3p, hsa-miR-331-3p, hsa-miR-361-5p, hsa-miR-3668, hsa-miR-3912-3p, hsa-miR-423-3p, hsa-miR-423-5p, hsa-miR-4261, hsa-miR-4282, hsa-miR-484, hsa-miR-505-3p, hsa-miR-548at-5p, hsa-miR-615-3p, hsa-miR-649, hsa-miR-652-3p, hsa-miR-744-5p, hsa-miR-877-3p, hsa-miR-877-5p, hsa-miR-92a-3p, hsa-miR-92b-3p, hsa-miR-935, hsa-miR-99a-5p
